# Pcgf3 (polycomb group ring finger 3)

Organism: Mus musculus
Source: ChIP-Atlas target genes
Method: ChIP-seq peaks within 1 kb of the transcription start site, averaged over public experiments; at most 1,000 genes are listed

Genes ranked by mean peak score (195):
Oasl1 Asmt Vmn2r4 Crebzf Ilf3 Amdhd2 Lamp1 Zmym6 Sspn Mfsd1 Atp6v0b Awat2 Dvl2 Washc2 Tomt Lamtor1 Cdk4 Nagpa Zbtb40 Neurl2 Ctsa Defa6 Defa24 Plekhg1 Mthfr
Clcn6 Mtdh Scamp3 Tex14 Eapp Slc35a5 Atg3 Sgo1 Hps1 Igf2r Gtf3c6 Retreg2 Cnppd1 Kdm4c Defa3 Slc36a1 Poldip3 Ankrd12 Hexa Osgep Apex1 Hoxc13 Bax Rad9a Rpusd4
Sir2l1 Clcn4 Hps5 Gtf2h1 Mcoln1 Pip4p1 Rdm1 Ubap2l Ltap1 Nudt9 Lztfl1 Rab8b Med28 Commd1 Bbs2 Serf2 Efna3 Rmnd1 C87436 Dcph1 Atxn3 Rmc1 Rcbtb1 Defa17 Marchf8
Smarca5 Meiosin Clcn7 Zfp106 Zfp507 Ubn1 Glyr1 Dux Vps33a Ube2b Trmo Stmn1 Dhx35 Cox8a Defa30 Crebrf Ube2q1 Hdac2 Gba1 Dpp7 Lipe Dnajb9 Bloc1s1 Atp6v1c1 Akap11
Eif4e Ciart Atp6v1h Gm10406 Nup188 Eftud2 Dolk Dnaaf19 Ap5z1 Thrap3 Cox6c Slc20a1 Tasp1 Eif4g1 Sppl3 Hnrnph2 Gla Cep162 Tpp1 Tlx2 Tex12 Dyrk1a Cuta Zfp292 Rad50
Morc2a Sumf1 Arhgap12 Trpm7 Ttc21a Gorasp1 Trmt2a Ranbp1 Cds2 Gns Spring1 Rnft2 Spata22 Camk2d Hoxa7 Tnfaip3 Hormad1 Pfdn4 Cyp24a1 Wee1 Mov10l1 Slc25a31 Ptprs Orai2 Galt
Aldh3a2 Ctsd Alyref2 Hoxb7 Slc38a7 Commd8 Actn2 Commd9 Ap4e1 Stk31 Tmem126b Trmt10a Snx8 Snx1 Mttp Vps11 Stag3 Gpc2 Sae1 Zfp207 Dnajc8 Atp5if1 Git2 Dctn4 Wwp2
Stt3b Top6bl Sycp1 Zcwpw1 Mien1 Ip6k1 Washc5 Nsmce2 Sox30 Napa Cd164 Dyrk1b Msh4 Mei1 Gtf2f1 Anxa6 Hoxd1 Henmt1 Armc9 H3f3b
